Organism: Homo sapiens
Source: DSigDB
Evidence: PubChem bioassay activity

Targets (15):
- ALDH1A1 (aldehyde dehydrogenase 1 family member A1): Potency 12.5893 uM
- ALOX15 (arachidonate 15-lipoxygenase): Potency 1.9953 uM
- BLM (BLM RecQ like helicase): Potency 3.1623 uM; Potency 5.6234 uM
- CASP1 (caspase 1): Potency 19.9526 uM
- CBFB (core-binding factor subunit beta): Potency 4.4668 uM; Potency 22.3872 uM
- HPGD (15-hydroxyprostaglandin dehydrogenase): Potency 14.1254 uM
- KAT2A (lysine acetyltransferase 2A): Potency 0.631 uM; Potency 2.2387 uM
- MAPT (microtubule associated protein tau): Potency 11.2202 uM
- POLK (DNA polymerase kappa): Potency 2.6679 uM; Potency 3.1623 uM
- RNASEH1 (ribonuclease H1)
- RUNX1 (RUNX family transcription factor 1): Potency 4.4668 uM; Potency 22.3872 uM
- THRB (thyroid hormone receptor beta): Potency 8.9125 uM; Potency 10.0 uM
- USP1 (ubiquitin specific peptidase 1): Potency 8.9125 uM
- USP2 (ubiquitin specific peptidase 2): Potency 12.5893 uM
- VDR (vitamin D receptor): Potency 31.6228 uM; Potency 39.8107 uM

Compound: juglone
